Neurod1 (neurogenic differentiation 1)
Mus musculus, TransmiR v3, ChIP-seq

Level 1: binding at a predicted promoter (234):
mmu-mir-6236, mmu-mir-3074-1, mmu-mir-12192, mmu-mir-153, mmu-mir-6911, mmu-mir-7000, mmu-mir-187, mmu-mir-486a, mmu-mir-25, mmu-mir-145b, mmu-mir-28a, mmu-mir-758, mmu-mir-1949, mmu-mir-346, mmu-mir-124b, mmu-mir-329, mmu-mir-1970b, mmu-mir-350, mmu-mir-684-2, mmu-mir-12196, mmu-mir-1952, mmu-mir-3098, mmu-mir-6997, mmu-mir-7012, mmu-mir-7214,
mmu-mir-12197, mmu-mir-8098, mmu-mir-100, mmu-mir-1933, mmu-mir-1928, mmu-mir-6769b, mmu-mir-93, mmu-mir-101a, mmu-mir-12181, mmu-mir-12200, mmu-mir-7004, mmu-mir-3100, mmu-mir-9768, mmu-mir-7053, mmu-mir-666, mmu-mir-6347, mmu-mir-12205, mmu-mir-12185, mmu-mir-7653, mmu-mir-7227, mmu-mir-6922, mmu-mir-12180, mmu-mir-101c, mmu-mir-3065, mmu-mir-7657,
mmu-mir-5123, mmu-mir-449b, mmu-mir-325, mmu-mir-6973b, mmu-mir-7685, mmu-mir-342, mmu-mir-7083, mmu-mir-3067, mmu-mir-6896, mmu-mir-695, mmu-mir-3473d, mmu-mir-7671, mmu-mir-654, mmu-mir-12191, mmu-mir-338, mmu-mir-7077, mmu-mir-21c, mmu-mir-125b-1, mmu-mir-1197, mmu-mir-331, mmu-mir-7658, mmu-mir-1224, mmu-mir-1900, mmu-mir-7031, mmu-mir-6934,
mmu-mir-12188, mmu-mir-496b, mmu-mir-135a-2, mmu-mir-6977, mmu-mir-26a-2, mmu-mir-1962, mmu-mir-679, mmu-mir-495, mmu-mir-1901, mmu-mir-6346, mmu-mir-6928, mmu-mir-3097, mmu-mir-7006, mmu-mir-760, mmu-mir-7088, mmu-mir-7673, mmu-mir-139, mmu-mir-152, mmu-mir-7229, mmu-mir-1927, mmu-mir-6407, mmu-mir-5627, mmu-mir-21a, mmu-mir-1941, mmu-mir-339,
mmu-mir-7085, mmu-mir-499, mmu-mir-26a-1, mmu-mir-125b-2, mmu-mir-5615-1, mmu-mir-449c, mmu-mir-5616, mmu-mir-698, mmu-mir-376c, mmu-mir-300, mmu-mir-574, mmu-mir-1193, mmu-mir-129-2, mmu-mir-6906, mmu-mir-1943, mmu-mir-6343, mmu-mir-1945, mmu-mir-449a, mmu-mir-6919, mmu-mir-330, mmu-mir-1953, mmu-mir-7670, mmu-mir-12193, mmu-mir-8108, mmu-mir-1907,
mmu-mir-6921, mmu-mir-8120, mmu-let-7a-2, mmu-mir-483, mmu-mir-7240, mmu-mir-7664, mmu-mir-299b, mmu-mir-7001, mmu-mir-135a-1, mmu-mir-3083b, mmu-mir-7078, mmu-mir-124-3, mmu-mir-7080, mmu-let-7b, mmu-mir-7044, mmu-mir-7057, mmu-mir-128-2, mmu-mir-3095, mmu-mir-7116, mmu-mir-5625, mmu-mir-12194, mmu-mir-6926, mmu-mir-1932, mmu-mir-1893, mmu-mir-6937,
mmu-mir-543, mmu-mir-494, mmu-mir-466k, mmu-mir-10b, mmu-mir-688, mmu-mir-3105, mmu-mir-3086, mmu-mir-7048, mmu-mir-762, mmu-mir-6391, mmu-mir-6541, mmu-mir-6356, mmu-mir-5104b, mmu-let-7c-2, mmu-mir-12203, mmu-mir-7039, mmu-mir-6917, mmu-mir-8118, mmu-mir-7211, mmu-mir-376a, mmu-mir-7237, mmu-mir-1955, mmu-mir-546, mmu-mir-8105, mmu-mir-6941,
mmu-mir-122, mmu-mir-6370, mmu-mir-7093, mmu-mir-2139, mmu-mir-667, mmu-mir-1191a, mmu-mir-7689, mmu-mir-935, mmu-mir-376b, mmu-mir-6969, mmu-mir-6927, mmu-mir-6991, mmu-mir-1946b, mmu-mir-30d, mmu-mir-7055, mmu-mir-5119, mmu-mir-7118, mmu-mir-7223, mmu-mir-5101, mmu-mir-706, mmu-mir-12201, mmu-mir-7084, mmu-mir-5135, mmu-mir-3971, mmu-mir-8119,
mmu-mir-6405, mmu-mir-1964, mmu-mir-7005, mmu-mir-5126, mmu-mir-219a-1, mmu-mir-7212, mmu-mir-6914, mmu-mir-6362, mmu-mir-3089, mmu-mir-687, mmu-mir-6986, mmu-mir-5103, mmu-mir-7656, mmu-mir-670, mmu-mir-204, mmu-mir-7663, mmu-mir-6915, mmu-mir-7215, mmu-mir-323, mmu-mir-5620, mmu-mir-3060, mmu-mir-7688, mmu-mir-380, mmu-mir-6939, mmu-mir-9b-2,
mmu-mir-759, mmu-mir-12206, mmu-mir-6988, mmu-mir-1966, mmu-mir-106b, mmu-mir-5112, mmu-mir-135b, mmu-mir-3104, mmu-mir-1956

Level 2: binding at a promoter supported by high-throughput data (235):
mmu-let-7a-1 mmu-let-7d mmu-let-7f-1 mmu-mir-101b mmu-mir-103-1 mmu-mir-103-2 mmu-mir-1192 mmu-mir-1198 mmu-mir-1249 mmu-mir-128-1 mmu-mir-1291 mmu-mir-1306 mmu-mir-130b mmu-mir-137 mmu-mir-138-2 mmu-mir-141 mmu-mir-148b mmu-mir-149 mmu-mir-151 mmu-mir-15a mmu-mir-15b mmu-mir-16-1 mmu-mir-16-2 mmu-mir-1843a mmu-mir-1843b
mmu-mir-185 mmu-mir-186 mmu-mir-1894 mmu-mir-1895 mmu-mir-191 mmu-mir-1930 mmu-mir-1931 mmu-mir-1934 mmu-mir-1938 mmu-mir-1942 mmu-mir-1947 mmu-mir-1951 mmu-mir-1958 mmu-mir-1960 mmu-mir-1967 mmu-mir-1982 mmu-mir-200a mmu-mir-200b mmu-mir-200c mmu-mir-207 mmu-mir-210 mmu-mir-219b mmu-mir-22 mmu-mir-26b mmu-mir-2861
mmu-mir-29b-2 mmu-mir-29c mmu-mir-301a mmu-mir-301b mmu-mir-3062 mmu-mir-3069 mmu-mir-3075 mmu-mir-3084-1 mmu-mir-3084-2 mmu-mir-3087 mmu-mir-3091 mmu-mir-3092 mmu-mir-3094 mmu-mir-30a mmu-mir-30c-1 mmu-mir-30c-2 mmu-mir-30e mmu-mir-3101 mmu-mir-3109 mmu-mir-326 mmu-mir-33 mmu-mir-343 mmu-mir-344-1 mmu-mir-344-2 mmu-mir-344b
mmu-mir-344c mmu-mir-344d-1 mmu-mir-344d-2 mmu-mir-344d-3 mmu-mir-344e mmu-mir-344g mmu-mir-344h-1 mmu-mir-344h-2 mmu-mir-345 mmu-mir-3473e mmu-mir-3569 mmu-mir-3572 mmu-mir-3618 mmu-mir-375 mmu-mir-378a mmu-mir-3960 mmu-mir-425 mmu-mir-429 mmu-mir-491 mmu-mir-5100 mmu-mir-5106 mmu-mir-5113 mmu-mir-5114 mmu-mir-5121 mmu-mir-5122
mmu-mir-5124a mmu-mir-5131 mmu-mir-5133 mmu-mir-5619 mmu-mir-5621 mmu-mir-5623 mmu-mir-5624 mmu-mir-568 mmu-mir-5710 mmu-mir-6345 mmu-mir-6359 mmu-mir-6371 mmu-mir-6374 mmu-mir-6387 mmu-mir-6394 mmu-mir-6402 mmu-mir-6403 mmu-mir-6418 mmu-mir-6516 mmu-mir-6540 mmu-mir-677 mmu-mir-678 mmu-mir-684-1 mmu-mir-6897 mmu-mir-6898
mmu-mir-6900 mmu-mir-6902 mmu-mir-6904 mmu-mir-6905 mmu-mir-6907 mmu-mir-6908 mmu-mir-6910 mmu-mir-6913 mmu-mir-6916 mmu-mir-692-1 mmu-mir-6920 mmu-mir-6930 mmu-mir-6933 mmu-mir-6938 mmu-mir-6943 mmu-mir-6946 mmu-mir-6948 mmu-mir-6951 mmu-mir-6952 mmu-mir-6954 mmu-mir-6955 mmu-mir-6957 mmu-mir-6958 mmu-mir-6964 mmu-mir-6967-1
mmu-mir-6967-2 mmu-mir-6968 mmu-mir-697 mmu-mir-6970 mmu-mir-6971 mmu-mir-6975 mmu-mir-6979 mmu-mir-6982 mmu-mir-6984 mmu-mir-6985 mmu-mir-6987 mmu-mir-6990 mmu-mir-6992 mmu-mir-6994 mmu-mir-6998 mmu-mir-6999 mmu-mir-700 mmu-mir-7002 mmu-mir-7003 mmu-mir-7008 mmu-mir-7009 mmu-mir-701 mmu-mir-7013 mmu-mir-7016 mmu-mir-7017
mmu-mir-7019 mmu-mir-7020 mmu-mir-7021 mmu-mir-7022 mmu-mir-7024 mmu-mir-7026 mmu-mir-7027 mmu-mir-7028 mmu-mir-7029 mmu-mir-7036a mmu-mir-7036b mmu-mir-7037 mmu-mir-7038 mmu-mir-7041 mmu-mir-7047 mmu-mir-7049 mmu-mir-7052 mmu-mir-7060 mmu-mir-7061 mmu-mir-7065 mmu-mir-7066 mmu-mir-7067 mmu-mir-7068 mmu-mir-7070 mmu-mir-7073
mmu-mir-708 mmu-mir-7081 mmu-mir-7087 mmu-mir-7089 mmu-mir-709 mmu-mir-7090 mmu-mir-7115 mmu-mir-721 mmu-mir-7220 mmu-mir-7225 mmu-mir-7231 mmu-mir-7236 mmu-mir-7646 mmu-mir-7648 mmu-mir-7651 mmu-mir-7652 mmu-mir-7654 mmu-mir-7660 mmu-mir-7666 mmu-mir-7672 mmu-mir-7674 mmu-mir-7687 mmu-mir-7a-1 mmu-mir-8092 mmu-mir-8093
mmu-mir-8094 mmu-mir-8095 mmu-mir-8102 mmu-mir-8104 mmu-mir-8106 mmu-mir-8107 mmu-mir-8114 mmu-mir-874 mmu-mir-877 mmu-mir-879
